# Necrosis

Organism: Rattus norvegicus
Source: Rat Genome Database disease ontology annotations
Evidence codes: EXP inferred from experiment; IEP expression pattern; IMP mutant phenotype; ISO sequence orthology

The pathological process occurring in cells that are dying from irreparable injuries. It is caused by the progressive, uncontrolled action of degradative ENZYMES, leading to MITOCHONDRIAL SWELLING, nuclear flocculation, and cell lysis. It is distinct it from APOPTOSIS, which is a normal, regulated cellular process.

Genes annotated directly (65):
- Lpl (lipoprotein lipase): ISO from CTD PMID:10533957
- Atf4 (activating transcription factor 4): ISO from CTD PMID:14604972
- Tnnt2 (troponin T2, cardiac type): ISO from CTD PMID:17848144
- Dpp7 (dipeptidylpeptidase 7): ISO from CTD PMID:16725115
- Mettl14 (methyltransferase 14, N6-adenosine-methyltransferase non-catalytic subunit): ISO from CTD PMID:34648132
- Epo (erythropoietin): treatment, ISO PMID:22924373
- Cyp2b1 (cytochrome P450, family 2, subfamily b, polypeptide 1): EXP from CTD PMID:11332993
- Nos2 (nitric oxide synthase 2): ISO from CTD PMID:10620138
- Il6 (interleukin 6): ISO from CTD PMID:7608651
- Abcc8 (ATP binding cassette subfamily C member 8): IMP PMID:17657312
- Ifng (interferon gamma): ISO from CTD PMID:10903806
- Fas (Fas cell surface death receptor): ISO from CTD PMID:15664267
- Faslg (Fas ligand): ISO from CTD PMID:15664267
- Cd40lg (CD40 ligand): ISO from CTD PMID:22295117
- Havcr1 (hepatitis A virus cellular receptor 1): ISO from CTD PMID:24880025
- App (amyloid beta precursor protein): ISO from CTD PMID:21839817
- Mgmt (O-6-methylguanine-DNA methyltransferase): ISO from CTD PMID:21619552
- Arg2 (arginase 2): ISO from CTD PMID:23424623
- Fgf2 (fibroblast growth factor 2): treatment, ISO PMID:22924373
- Puf60 (poly-U binding splicing factor 60): ISO from CTD PMID:21435101
- Mycn (MYCN proto-oncogene, bHLH transcription factor): ISO from CTD PMID:21214410
- Tnf (tumor necrosis factor): ISO from CTD PMID:10631206
- Gapdh (glyceraldehyde-3-phosphate dehydrogenase): ISO from CTD PMID:25725130
- Rdh13 (retinol dehydrogenase 13): ISO from CTD PMID:27865848
- Bcl2 (BCL2, apoptosis regulator): ISO from CTD PMID:11781163
- Rbp4 (retinol binding protein 4): ISO from CTD PMID:22061828
- Bcr (BCR activator of RhoGEF and GTPase): ISO from CTD PMID:23211037
- Ctf1 (cardiotrophin 1): ISO from CTD PMID:23335628
- Aifm1 (apoptosis inducing factor, mitochondria associated 1): ISO from CTD PMID:16532269
- Gstp1 (glutathione S-transferase pi 1): ISO from CTD PMID:14710442
- Tbxa2r (thromboxane A2 receptor): ISO from CTD PMID:22206755
- Cast (calpastatin): ISO from CTD PMID:17323976
- Ctsb (cathepsin B): ISO from CTD PMID:22287159
- Lgals3 (galectin 3): ISO from CTD PMID:22461450
- Sod3 (superoxide dismutase 3): ISO from CTD PMID:11529661
- Sod1 (superoxide dismutase 1): ISO from CTD PMID:9548797
- Pomc (proopiomelanocortin): ISO from CTD PMID:7608651
- Agt (angiotensinogen): ISO from CTD PMID:12606818
- Cat (catalase): ISO from CTD PMID:17309078
- Hmgb1 (high mobility group box 1): ISO from CTD PMID:19783637
- Set (Set nuclear proto-oncogene): ISO from CTD PMID:24555657
- Il17a (interleukin 17A): ISO from CTD PMID:24949944
- Angpt2 (angiopoietin 2): IEP PMID:15135347
- Nfe2l2 (NFE2 like bZIP transcription factor 2): ISO from CTD PMID:24813929
- Sparc (secreted protein acidic and cysteine rich): ISO from CTD PMID:23408952
- Atg7 (autophagy related 7): ISO from CTD PMID:21081844
- Slc31a1 (solute carrier family 31 member 1): ISO from CTD PMID:19144690
- Mthfr (methylenetetrahydrofolate reductase): ISO from CTD PMID:14723717
- Sod2 (superoxide dismutase 2): ISO from CTD PMID:19293248
- Krt18 (keratin 18): ISO from CTD PMID:19783637
- Fabp3 (fatty acid binding protein 3): ISO from CTD PMID:18308699
- Nr1h4 (nuclear receptor subfamily 1, group H, member 4): ISO from CTD PMID:30996006
- Prnp (prion protein): ISO from CTD PMID:18547651
- Il1rn (interleukin 1 receptor antagonist): ISO from CTD PMID:1838896
- Atg5 (autophagy related 5): ISO from CTD PMID:20578144
- Gatm (glycine amidinotransferase): ISO from CTD PMID:22061828
- Cyp2e1 (cytochrome P450, family 2, subfamily e, polypeptide 1): ISO from CTD PMID:12086689
- Cdc42 (cell division cycle 42): ISO from CTD PMID:19430526
- Ahr (aryl hydrocarbon receptor): ISO from CTD PMID:25831079
- Il1b (interleukin 1 beta): ISO from CTD PMID:10631206
- Mir192 (microRNA 192): ISO from CTD PMID:24880025
- Dmd (dystrophin): ISO from CTD PMID:22795790
- Ccn2 (cellular communication network factor 2): IEP PMID:19395590
- Ins1 (insulin 1): ISO from CTD PMID:9826672
- Fgf19 (fibroblast growth factor 19): ISO from CTD PMID:24699334

Further genes annotated to more specific terms (34):
Nek9, Polr2a, Gnas, F2, Mia, Plat, Nos3, Serpinc1, Prl, Hif1a, Plg, A2m, Mmp2, Trpv4, Notch3, Anxa2, Abcb1a, Col2a1, Gstt1, Lrp5, Vwf, Agxt, Runx2, Col1a1, F5,
Il23r, Epas1, Gstm1, Tfpi, Tmem208, Mir23a, Proc, Csf3, Cul4b

Identifier: DOID:9005749
Synonyms: Necroses
Parent terms: is a Pathologic Processes
Child terms with annotated genes: osteonecrosis (30); gangrene (1); Infarction (6)
